Talipes equinovarus (part 2 of 2)
Homo sapiens, Human Phenotype Ontology gene annotations

Talipes equinovarus (also called clubfoot) typically has four main components: inversion and adduction of the forefoot; inversion of the heel and hindfoot; equinus (limitation of extension) of the ankle and subtalar joint; and internal rotation of the leg.

Identifier: HP:0001762
Synonyms: Club feet; Club foot; Clubbing of feet; Clubfeet; Clubfoot; Equinovarus
Parent terms: is a Talipes
Child terms with annotated genes: Bilateral talipes equinovarus (52); Talipes cavus equinovarus (5)

Genes with this phenotype in their diseases, continued:
- LDB3: cardiomyopathy, dilated, 2l (OMIM:621237, 1/1)
- LETM1: Wolf-Hirschhorn syndrome (ORPHA:280, frequent); Wolf-Hirschhorn syndrome (OMIM:194190, frequent)
- LGI4: arthrogryposis multiplex congenita 1, neurogenic, with myelin defect (OMIM:617468)
- LIFR: Stüve-Wiedemann syndrome (ORPHA:3206, frequent)
- LIMS2: autosomal recessive limb-girdle muscular dystrophy type 2W (OMIM:616827)
- LMBRD1: methylmalonic aciduria and homocystinuria type cblF (OMIM:277380, 1/12)
- LMNA: Emery-Dreifuss muscular dystrophy 2, autosomal dominant (OMIM:181350, 3/41)
- LMOD3: Severe congenital nemaline myopathy (ORPHA:171430, occasional)
- LMX1B: Nail-patella syndrome (ORPHA:2614, occasional); 9q33.3q34.11 microdeletion syndrome (ORPHA:495818, frequent); nail-patella syndrome (OMIM:161200, 23/122)
- LZTFL1: Bardet-Biedl syndrome (ORPHA:110, occasional)
- MAFB: Duane retraction syndrome (ORPHA:233, occasional)
- MAP3K20 (mitogen-activated protein kinase kinase kinase 20): Congenital fiber-type disproportion myopathy (ORPHA:2020, occasional)
- MAP3K7: frontometaphyseal dysplasia 2 (OMIM:617137)
- MCTP2: Distal deletion 15q syndrome (ORPHA:1596, frequent)
- MED13L: cardiac anomalies - developmental delay - facial dysmorphism syndrome (OMIM:616789, occasional)
- MEGF10: MEGF10-related myopathy (OMIM:614399)
- MEGF8: Carpenter syndrome (ORPHA:65759, occasional); MEGF8-related Carpenter syndrome (OMIM:614976, 2/5)
- MFN2: multiple symmetric lipomatosis (OMIM:151800, 1/1); Charcot-Marie-Tooth disease, axonal, autosomal recessive, type 2a2b; (OMIM:617087, 2/3)
- MKKS: Bardet-Biedl syndrome (ORPHA:110, occasional)
- MKS1: Bardet-Biedl syndrome (ORPHA:110, occasional)
- MPZ (myelin protein zero): Roussy-Lévy syndrome (ORPHA:3115, frequent)
- MSX1: Isolated cleft lip (ORPHA:199302, very rare)
- MTMR2: Charcot-Marie-Tooth disease type 4B1 (OMIM:601382)
- MTRFR: hereditary spastic paraplegia 55 (OMIM:615035); Autosomal recessive spastic paraplegia type 55 (ORPHA:320375, frequent)
- MTTP (microsomal triglyceride transfer protein): Abetalipoproteinemia (ORPHA:14, occasional)
- MUSK: fetal akinesia deformation sequence 1 (OMIM:208150, 3/5)
- MYBPC1: arthrogryposis, distal, type 1B (OMIM:614335, 9/12)
- MYH3 (myosin heavy chain 3): distal arthrogryposis type 2B3 (OMIM:618436); contractures, pterygia, and variable skeletal fusions syndrome 1B (OMIM:618469, 1/10); Freeman-Sheldon syndrome (OMIM:193700, 2/2); 2 more
- MYH8: trismus-pseudocamptodactyly syndrome (OMIM:158300)
- MYL11: arthrogryposis, distal, type 1C (OMIM:619110, 9/16)
- MYL2: Congenital fiber-type disproportion myopathy (ORPHA:2020, occasional)
- MYMK (myomaker, myoblast fusion factor): Carey-Fineman-Ziter syndrome 1 (OMIM:254940); Carey-Fineman-Ziter syndrome (ORPHA:1358, frequent)
- MYMX: Carey-Fineman-Ziter syndrome (ORPHA:1358, frequent)
- MYO9A: myasthenic syndrome, congenital, 24, presynaptic (OMIM:618198, 1/1)
- MYPN: MYPN-related myopathy (OMIM:617336, 1/4)
- NADSYN1: vertebral, cardiac, renal, and limb defects syndrome 3 (OMIM:618845, 1/5)
- NALCN: congenital contractures of the limbs and face, hypotonia, and developmental delay (OMIM:616266, 10/14); Freeman-Sheldon syndrome (ORPHA:2053, very frequent); Congenital limbs-face contractures-hypotonia-developmental delay syndrome (ORPHA:562528, frequent)
- NDE1: NDE1-related microhydranencephaly (OMIM:605013)
- NEB (nebulin): Severe congenital nemaline myopathy (ORPHA:171430, occasional)
- NECTIN1 (nectin cell adhesion molecule 1): Isolated cleft lip (ORPHA:199302, very rare)
- NEDD4L: periventricular nodular heterotopia 7 (OMIM:617201, 1/7)
- NEK8: renal-hepatic-pancreatic dysplasia 2 (OMIM:615415, 1/3)
- NEK9 (NIMA related kinase 9): NEK9-related lethal skeletal dysplasia (OMIM:617022, 4/4)
- NELFA (negative elongation factor complex member A): Wolf-Hirschhorn syndrome (ORPHA:280, frequent)
- NFU1: hereditary spastic paraplegia 93 (OMIM:620938, 2/21)
- NKAP: intellectual developmental disorder, X-linked, syndromic, Hackmann-Di Donato type (OMIM:301039, 1/10)
- NKX3-2: spondylo-megaepiphyseal-metaphyseal dysplasia (OMIM:613330, 1/3)
- NPHP1: Bardet-Biedl syndrome (ORPHA:110, occasional)
- NR4A2: Autosomal dominant dopa-responsive dystonia (ORPHA:98808, frequent)
- NSD1: Sotos syndrome (ORPHA:821, very rare); Weaver syndrome (ORPHA:3447, occasional)
- NSD2: Wolf-Hirschhorn syndrome (ORPHA:280, frequent); Wolf-Hirschhorn syndrome (OMIM:194190, frequent)
- NT5C2: hereditary spastic paraplegia 45 (OMIM:613162, 2/2)
- ORC1: Meier-Gorlin syndrome 1 (OMIM:224690)
- ORC6: Meier-Gorlin syndrome 3 (OMIM:613803)
- OTUD5 (OTU deubiquitinase 5): multiple congenital anomalies-neurodevelopmental syndrome, X-linked (OMIM:301056, 1/10)
- OTUD6B: intellectual developmental disorder with dysmorphic facies, seizures, and distal limb anomalies (OMIM:617452); Early-onset seizures-distal limb anomalies-facial dysmorphism-global developmental delay syndrome (ORPHA:505237, frequent)
- PAICS: PHOSPHORIBOSYLAMINOIMIDAZOLE CARBOXYLASE DEFICIENCY (OMIM:619859, 1/2)
- PEX1 (peroxisomal biogenesis factor 1): peroxisome biogenesis disorder 1A (Zellweger) (OMIM:214100, 1/1)
- PEX2: peroxisome biogenesis disorder 5A (Zellweger) (OMIM:614866)
- PEX26: peroxisome biogenesis disorder 7A (Zellweger) (OMIM:614872, 1/1)
- PEX5: peroxisome biogenesis disorder 2A (Zellweger) (OMIM:214110); rhizomelic chondrodysplasia punctata type 5 (OMIM:616716, 1/4)
- PI4KA: polymicrogyria, perisylvian, with cerebellar hypoplasia and arthrogryposis (OMIM:616531, 3/3)
- PIEZO2: Gordon syndrome (OMIM:114300); arthrogryposis, distal, with impaired proprioception and touch (OMIM:617146); Marden-Walker syndrome (OMIM:248700)
- PIGB: developmental and epileptic encephalopathy, 80 (OMIM:618580)
- PIGG (phosphatidylinositol glycan anchor biosynthesis class G (EMM blood group)): Wolf-Hirschhorn syndrome (ORPHA:280, frequent)
- PITX1: clubfoot (OMIM:119800)
- PLEKHG5: neuronopathy, distal hereditary motor, autosomal recessive 4 (OMIM:611067)
- PLK4: microcephaly and chorioretinopathy 2 (OMIM:616171, 1/7)
- PLOD1: Ehlers-Danlos syndrome, kyphoscoliotic type 1 (OMIM:225400); Kyphoscoliotic Ehlers-Danlos syndrome due to lysyl hydroxylase 1 deficiency (ORPHA:1900, frequent)
- PLOD2: Bruck syndrome 2 (OMIM:609220); Bruck syndrome (ORPHA:2771, frequent)
- PLXND1: Moebius syndrome (ORPHA:570, frequent)
- PMP22: Roussy-Lévy syndrome (ORPHA:3115, frequent)
- POLR3A (RNA polymerase III subunit A): Wiedemann-Rautenstrauch syndrome (OMIM:264090, 1/3)
- POLR3GL: short stature, oligodontia, dysmorphic facies, and motor delay (OMIM:619234, 3/3)
- POLRMT: combined oxidative phosphorylation deficiency 55 (OMIM:619743, 1/8)
- POR: Congenital adrenal hyperplasia due to cytochrome P450 oxidoreductase deficiency (ORPHA:95699, occasional)
- PPFIA3: PPFIA3-related neurodevelopmental disorder (OMIM:621122, 1/1)
- PPP3CA (protein phosphatase 3 catalytic subunit alpha): developmental and epileptic encephalopathy 91 (OMIM:617711, 1/6)
- PRUNE1 (prune exopolyphosphatase 1): neurodevelopmental disorder with microcephaly, hypotonia, and variable brain anomalies (OMIM:617481)
- PTRH2: neurologic, endocrine, and pancreatic disease, multisystem, infantile-onset 1 (OMIM:616263, 1/2)
- PYCR1: autosomal recessive cutis laxa type 2B (OMIM:612940, 1/1)
- RAB23: Carpenter syndrome (ORPHA:65759, occasional)
- RAB3GAP2: Martsolf syndrome 1 (OMIM:212720)
- RAI1: PMP22-RAI1 contiguous gene duplication syndrome (ORPHA:477817, occasional)
- RAP1GDS1 (Rap1 GTPase-GDP dissociation stimulator 1): Alfadhel syndrome (OMIM:620655, 2/4)
- RBM10: TARP syndrome (OMIM:311900, 1/2); TARP syndrome (ORPHA:2886, very frequent)
- RBM8A: thrombocytopenia-absent radius syndrome (OMIM:274000, occasional)
- RECQL4: Rothmund-Thomson syndrome type 2 (OMIM:268400)
- REEP1: spinal muscular atrophy, distal, autosomal recessive, 6 (OMIM:620011, 1/1)
- REV3L: Moebius syndrome (ORPHA:570, frequent)
- RFC4: Morimoto-Ryu-Malicdan neuromuscular syndrome (OMIM:621010, 1/1)
- RINT1: infantile liver failure syndrome 3 (OMIM:618641, 1/3)
- RIPK4: Bartsocas-Papas syndrome 1 (OMIM:263650, 4/4)
- ROBO1 (roundabout guidance receptor 1): neurooculorenal syndrome (OMIM:620305, 1/7)
- RREB1: 22q11.2 deletion syndrome (ORPHA:567, occasional)
- RUSC2: intellectual developmental disorder, autosomal recessive 61 (OMIM:617773, 1/3)
- RYR1: Central core disease (ORPHA:597, frequent); Moderate multiminicore disease with hand involvement (ORPHA:178145, frequent); Autosomal recessive centronuclear myopathy (ORPHA:169186, occasional)
- RYR3: congenital myopathy 20 (OMIM:620310, 1/2)
- SALL4: Duane retraction syndrome (ORPHA:233, occasional)
- SAMD9: MIRAGE syndrome (OMIM:617053, 2/11)
- SATB2: SATB2-associated syndrome due to a chromosomal rearrangement (ORPHA:251028, occasional); 2q32q33 deletion syndrome (ORPHA:251019, occasional); chromosome 2q32-q33 deletion syndrome (OMIM:612313)
- SBF2: Charcot-Marie-Tooth disease type 4B2 (OMIM:604563)
- SC5D: lathosterolosis (OMIM:607330, 1/3)
- SCAPER (S-phase cyclin A associated protein in the ER): Bardet-Biedl syndrome (ORPHA:110, occasional)
- SCARF2: Van den Ende-Gupta syndrome (ORPHA:2460, occasional); van den Ende-Gupta syndrome (OMIM:600920)
- SCLT1: Bardet-Biedl syndrome (ORPHA:110, occasional)
- SCYL1: acute infantile liver failure-cerebellar ataxia-peripheral sensory motor neuropathy syndrome (OMIM:616719, occasional); Acute infantile liver failure-cerebellar ataxia-peripheral sensory motor neuropathy syndrome (ORPHA:466794, very rare)
- SDCCAG8: Bardet-Biedl syndrome (ORPHA:110, occasional)
- SEC24C: 22q11.2 deletion syndrome (ORPHA:567, occasional)
- SEC31A: neurodevelopmental disorder with spastic quadriplegia, optic atrophy, seizures, and structural brain anomalies (OMIM:618651, 1/2)
- SEL1L: progressive ataxia absent speech neurodevelopmental disorder with poor growth and dysmorphic facies (OMIM:621067, 2/4)
- SELENON: Congenital fiber-type disproportion myopathy (ORPHA:2020, occasional)
- SETBP1: Schinzel-Giedion midface retraction syndrome (OMIM:269150)
- SF3B4: Nager acrofacial dysostosis (OMIM:154400, 1/1); Acrofacial dysostosis, Rodríguez type (ORPHA:1788, occasional)
- SH3PXD2B: Frank-Ter Haar syndrome (OMIM:249420, 7/15)
- SH3TC2: Charcot-Marie-Tooth disease type 4C (OMIM:601596, 5/18)
- SHROOM4: X-linked intellectual disability, Stocco Dos Santos type (ORPHA:85288, frequent)
- SKI: Shprintzen-Goldberg syndrome (OMIM:182212, 13/37)
- SLC25A19: progressive demyelinating neuropathy with bilateral striatal necrosis (OMIM:613710)
- SLC26A2 (solute carrier family 26 member 2): Diastrophic dysplasia (ORPHA:628, frequent); atelosteogenesis type II (OMIM:256050); multiple epiphyseal dysplasia type 4 (OMIM:226900); 3 more
- SLC31A1: neurodegeneration and seizures due to copper transport defect (OMIM:620306, 1/1)
- SLC35A2: SLC35A2-CDG (ORPHA:356961, occasional)
- SLC6A9: atypical glycine encephalopathy (OMIM:617301)
- SMAD2: Loeys-Dietz syndrome (ORPHA:60030, frequent)
- SMAD3: aneurysm-osteoarthritis syndrome (OMIM:613795, 4/31); Loeys-Dietz syndrome (ORPHA:60030, frequent)
- SMARCA2: blepharophimosis-impaired intellectual development syndrome (OMIM:619293, 2/14)
- SMARCAL1: Schimke immuno-osseous dysplasia (OMIM:242900, 1/1)
- SMOC1: microphthalmia with limb anomalies (OMIM:206920); Microphthalmia with limb anomalies (ORPHA:1106, occasional)
- SMS: intellectual developmental disorder, X-linked, syndromic, Snyder-Robinson type (OMIM:309583)
- SNAPIN: neurodevelopmental disorder with structural brain abnormalities and craniofacial abnormalities (OMIM:621393, 3/3)
- SNCA: Parkinsonian-pyramidal syndrome (ORPHA:171695, frequent)
- SNIP1: psychomotor retardation, epilepsy, and craniofacial dysmorphism (OMIM:614501, 5/35)
- SNX14: Intellectual disability-coarse face-macrocephaly-cerebellar hypotrophy syndrome (ORPHA:397709, occasional); autosomal recessive spinocerebellar ataxia 20 (OMIM:616354, 3/6)
- SOX9: Campomelic dysplasia (ORPHA:140, frequent); campomelic dysplasia (OMIM:114290)
- SPEG: Autosomal recessive centronuclear myopathy (ORPHA:169186, occasional)
- SPTBN1: developmental delay, impaired speech, and behavioral abnormalities (OMIM:619475, 1/29)
- STAC3: Native American myopathy (ORPHA:168572, frequent)
- STXBP1: 9q33.3q34.11 microdeletion syndrome (ORPHA:495818, frequent)
- SUZ12: Weaver syndrome (ORPHA:3447, occasional)
- SYNE1: arthrogryposis multiplex congenita 3, myogenic type (OMIM:618484, 2/2)
- TAF11: Isolated cleft lip (ORPHA:199302, very rare)
- TAF8: neurodevelopmental disorder with severe motor impairment, absent language, cerebral hypomyelination, and brain atrophy (OMIM:619972, 1/1)
- TAFAZZIN: Barth syndrome (ORPHA:111, occasional); Barth syndrome (OMIM:302060, occasional)
- TBC1D23: pontocerebellar hypoplasia, type 11 (OMIM:617695, 1/7)
- TBC1D32: Alsahan-Harris syndrome (OMIM:621307, 1/1)
- TBX1 (T-box transcription factor 1): 22q11.2 deletion syndrome (ORPHA:567, occasional)
- TBX15: pelviscapular dysplasia (OMIM:260660)
- TBX4: Familial clubfoot due to 17q23.1q23.2 microduplication (ORPHA:238578, very frequent)
- TCTN2: Meckel syndrome 8 (OMIM:613885, 1/5); Joubert syndrome 24 (OMIM:616654, occasional)
- TCTN3: Joubert syndrome 18 (OMIM:614815, 1/8)
- TFE3: intellectual developmental disorder, X-linked, syndromic, with pigmentary mosaicism and coarse facies (OMIM:301066, 1/5)
- TGDS: Catel-Manzke syndrome (OMIM:616145)
- TGFB2: Loeys-Dietz syndrome 4 (OMIM:614816, 11/55); Loeys-Dietz syndrome (ORPHA:60030, frequent)
- TGFB3: Loeys-Dietz syndrome (ORPHA:60030, frequent); Rienhoff syndrome (OMIM:615582, 1/43)
- TGFBR1: Loeys-Dietz syndrome 1 (OMIM:609192, 16/35); Loeys-Dietz syndrome (ORPHA:60030, frequent)
- TGFBR2: Loeys-Dietz syndrome 2 (OMIM:610168, 6/16); Loeys-Dietz syndrome (ORPHA:60030, frequent)
- TH: Autosomal recessive dopa-responsive dystonia (ORPHA:101150, frequent)
- THOC2: arthrogryposis multiplex congenita-7, X-linked (OMIM:301127, 2/2)
- TMCO1: craniofacial dysmorphism, skeletal anomalies, and impaired intellectual development 1 (OMIM:213980, 3/11)
- TMTC3: lissencephaly 8 (OMIM:617255, 2/6)
- TNNI2: distal arthrogryposis type 2B1 (OMIM:601680)
- TNNT3: arthrogryposis, distal, type 2B2 (OMIM:618435, 1/1)
- TOP2B: B-cell immunodeficiency, distal limb anomalies, and urogenital malformations (OMIM:609296, 1/1)
- TOR1A (torsin family 1 member A): arthrogryposis multiplex congenita 5 (OMIM:618947, 2/5)
- TP63: Isolated cleft lip (ORPHA:199302, very rare)
- TPM2: arthrogryposis, distal, type 1A (OMIM:108120, 9/15); Congenital fiber-type disproportion myopathy (ORPHA:2020, occasional)
- TPM3: Congenital fiber-type disproportion myopathy (ORPHA:2020, occasional)
- TRAIP: Seckel syndrome 9 (OMIM:616777)
- TRIM2: Charcot-Marie-Tooth disease type 2R (OMIM:615490)
- TRIM32: Bardet-Biedl syndrome (ORPHA:110, occasional)
- TRIP11: achondrogenesis type IA (OMIM:200600, 1/1)
- TRPV4: autosomal dominant distal hereditary motor neuronopathy 8 (OMIM:600175); scapuloperoneal spinal muscular atrophy, autosomal dominant (OMIM:181405)
- TSPOAP1: Autosomal recessive dopa-responsive dystonia (ORPHA:101150, frequent)
- TTC8: Bardet-Biedl syndrome (ORPHA:110, occasional)
- TTN: Autosomal recessive centronuclear myopathy (ORPHA:169186, occasional)
- TWIST2: ablepharon macrostomia syndrome (OMIM:200110, occasional); Barber-Say syndrome (OMIM:209885, 1/12)
- UFD1: 22q11.2 deletion syndrome (ORPHA:567, occasional)
- USP8: Autosomal recessive spastic paraplegia type 59 (ORPHA:401795, frequent)
- VANGL1: Caudal regression syndrome (ORPHA:3027, frequent)
- VPS33B: keratoderma-ichthyosis-deafness syndrome, autosomal recessive (OMIM:620009, 1/3)
- VRK1: pontocerebellar hypoplasia type 1A (OMIM:607596, 2/2)
- VWA1: neuronopathy, distal hereditary motor, autosomal recessive 7 (OMIM:619216, 6/17)
- WDPCP: Bardet-Biedl syndrome (ORPHA:110, occasional)
- WDR73: Galloway-Mowat syndrome 1 (OMIM:251300)
- WHCR: Wolf-Hirschhorn syndrome (OMIM:194190, frequent)
- WNK3: Prieto syndrome (OMIM:309610)
- WNT7A: Fuhrmann syndrome (OMIM:228930, frequent); Santos syndrome (OMIM:613005)
- ZC4H2: Wieacker-Wolff syndrome, female-restricted (OMIM:301041); Wieacker-Wolff syndrome (OMIM:314580)
- ZNF148: global developmental delay, absent or hypoplastic corpus callosum, and dysmorphic facies (OMIM:617260, 2/4)
- ZNF699: DEGCAGS syndrome (OMIM:619488, 1/13)
- ZSWIM6: acromelic frontonasal dysostosis (OMIM:603671, 12/14); Acromelic frontonasal dysplasia (ORPHA:1827, very frequent); neurodevelopmental disorder with movement abnormalities, abnormal gait, and autistic features (OMIM:617865, 1/7)

Genes in whose patients this phenotype was looked for and not seen (5):
- COG8 (component of oligomeric golgi complex 8): COG8-congenital disorder of glycosylation (OMIM:611182, 0/1)
- MET (MET proto-oncogene, receptor tyrosine kinase): arthrogryposis, distal, IIa 11 (OMIM:620019, 0/12)
- RNU5B-1 (RNA, U5B small nuclear 1): neurodevelopmental disorder with seizures and joint laxity (OMIM:621302, 0/7)
- TGFBR1 : multiple self-healing squamous epithelioma (OMIM:132800, 0/18)
- CILK1 (ciliogenesis associated kinase 1): endocrine-cerebro-osteodysplasia syndrome (OMIM:612651, 0/6)

Further genes annotated to more specific terms (37):
COQ8A PIGL CTU2 NDRG1 PSAT1 PLOD3 MAN2C1 DHCR24 UBE2A MYT1L MFSD2A FANCL GON4L TAF1 MAPK1 CHD7 CCNQ KCNK3 SNRPN SYT1 RSPO2 GLB1 ZIC3 SLC35D1 MAN2B1
CNTNAP1 COX18 CLCN3 CTNNA2 SCN4A RAB11B ABHD16A YME1L1 MYH7 GLDN TRPM3 TWIST1
